Compound: OSM-A-1
Species: Homo sapiens
Database: Probes & Drugs

Targets (14):
- HTT (huntingtin): biochemical pActivity 4.7
- MAPT (microtubule associated protein tau): biochemical pActivity 4.82
- PTPN11 (protein tyrosine phosphatase non-receptor type 11): biochemical pActivity 5.05
- OPRM1 (opioid receptor mu 1): cellular pActivity 5.82
- LMNA (lamin A/C): biochemical pActivity 5.05
- POLB (DNA polymerase beta): biochemical pActivity 4.05
- GPR55 (G protein-coupled receptor 55): biochemical pActivity 5.78
- ALDH1A1 (aldehyde dehydrogenase 1 family member A1): biochemical pActivity 4.55
- KDM4E (lysine demethylase 4E): biochemical pActivity 4.4
- MEN1 (menin 1): biochemical pActivity 4.55
- OPRD1 (opioid receptor delta 1): cellular pActivity 5.52
- KMT2A (lysine methyltransferase 2A): biochemical pActivity 4.55
- TGR: biochemical pActivity 4.2
- RORC (RAR related orphan receptor C): biochemical pActivity 4.65
